microRNA set: CANT1
Species: Homo sapiens
Database: miEAA, NPInter precursor

microRNAs (4):
hsa-mir-148b hsa-mir-320a hsa-mir-148a hsa-mir-6807
